Organism: Homo sapiens
Source: Harmonizome
Gene-phenotype associations sourced from curated repositories, GWAS catalogues, animal models and the scientific literature

## Abdominal Tenderness
Genes: ALB, CRP

## Pituitary Enlargement
Genes: PROP1

## Cutaneous Hyperalgesia
Genes: GDNF

## Hyperostosis
A bone remodeling disease that results in an abnormal growth of located_in bone. (Human Disease Ontology, DOID_205)
Genes: SLC39A14, TBXAS1

## Ankle Stiff
Genes: RPS19

## Foveal Hyperpigmentation
Increased amount of pigmentation in the fovea centralis. (Human Phenotype Ontology, HP_0008001)
Genes: CTNNA1, RAB28, SLC38A8

## Sinus Pressure
Genes: CSF2, LAMC2

## Gait, Frontal
Genes: L1CAM, MSL3, SOD1, TTC19

## Peritoneal Sclerosis
Genes: TGFB1

## Recurrent Thromboembolism
Genes: HRG, SERPINC1

## Long Coccyx
Genes: TRPV4

## Aphonia
Genes: FOXP1, SDHAF2, SDHC, SDHD

## Viral Leukemogenesis
Genes: LONP1, PIM1

## Early Menarche
Genes: CYP19A1

## Psychogenic Coma
Genes: CPS1, CYP2D6, GCG, OXT, TSHB

## Achlorhydria
absence of hydrochloric acid in the gastric secretions (Mammalian Phenotype Ontology, MP_0008003)
Genes: IL1B, KCNQ1, MCOLN1, SLC4A2, TFF1

## Spotty Hyperpigmentation
Genes: BANF1, BLM, CRIPT, FERMT1, SRD5A3

## Systemic Vasculitis
Genes: HMGB1

## Immune Diffusion
Genes: B4GALNT1, BBS1, ZDHHC24

## Increased Histidine
Genes: HAL

## Facial Hirsutism
Excess facial hair. (Human Phenotype Ontology, HP_0009937)
Genes: HGSNAT, TBX15, TPP1, WNT4

## Angina Symptom
Genes: ACE, AGTR1, EDN1, HEXA, TXNL1, VEGFA

## Distress Gastrointestinal
Genes: PYY

## Large Adenoids
Genes: KMT2B

## Long Palm
For children from birth to 16 years of age the length of the palm is more than the 97th centile; or, the length of the palm appears relatively long compared to the finger length or the limb length. (Human Phenotype Ontology, HP_0011302)
Genes: IRF2BPL, SIN3A, SLC2A10, SMS, UBE3B

## Gait, Athetotic
Genes: L1CAM, MSL3, SOD1, TTC19

## Expressed Emotion
Genes: ARSD, DRD4, NRG1, SLC6A3, SLC6A4, USF2

## Increased Peristalsis
Genes: ACTA2

## Feeding Intolerance
Genes: CASR

## Post-Transplant Neoplasia
Genes: IL17D, IL27


Collection: DisGeNET Gene-Phenotype Associations
